PPP4R1 (Homo sapiens): relations recorded in curated interaction databases

PPP4R1 interacts with ACBD3 (BioGRID) [PMID 35831314]; ACTR1A (BioGRID) [PMID 34079125]; APEX1 (BioGRID) [PMID 28986522]; AQR (BioGRID) [PMID 26344197]; ATG16L1 (BioGRID) [PMID 37689310]; C1S (IntAct/BioGRID) [PMID 28514442, 33961781]; CCDC6 (IntAct/BioGRID) [PMID 26496610, 28514442, 33961781]; CCNF (BioGRID) [PMID 36114006]; CCR1 (BioGRID) [PMID 33961781]; CEP63 (IntAct/BioGRID) [PMID 17043677, 31413325]; CHUK (BioGRID) [PMID 27391343]; COP1 (BioGRID) [PMID 37689310]; CTNND1 (IntAct/BioGRID) [PMID 26496610]; CUL3 (BioGRID) [PMID 35563538]; DCAF10 (BioGRID) [PMID 37689310]; DCAF11 (BioGRID) [PMID 37689310]; DCAF4 (BioGRID) [PMID 37689310]; DCAF7 (BioGRID) [PMID 37689310]; DISC1 (IntAct/BioGRID) [PMID 17043677, 31413325]; DSCR9 (IntAct) [PMID 35914814]; EGLN3 (BioGRID) [PMID 26972000]; EHBP1L1 (BioGRID) [PMID 22863883]; FASTKD5 (IntAct/BioGRID) [PMID 26496610]; FBXO42 (BioGRID) [PMID 33961781]; FBXW8 (BioGRID) [PMID 37689310].
PPP4R1 interacts with GDF3 (BioGRID) [PMID 33961781]; GNB2 (BioGRID) [PMID 37689310]; GPHN (BioGRID) [PMID 22863883]; GRWD1 (BioGRID) [PMID 37689310]; HDAC1 (BioGRID) [PMID 35831314]; HDAC3 (BIND/IntAct/HPRD) [PMID 15805470]; HNF4A (BIND) [PMID 14988562]; HNRNPR (BioGRID) [PMID 22863883]; HULC (BioGRID) [PMID 32572027]; IKBKB (BioGRID) [PMID 27391343]; KDM3B (BioGRID) [PMID 35831314]; KIF1B (IntAct/BioGRID) [PMID 28514442, 33961781]; KLHL11 (BioGRID) [PMID 33961781]; LDHB (IntAct/BioGRID) [PMID 26496610]; MAP4 (BioGRID) [PMID 22863883]; MAP7 (IntAct/BioGRID) [PMID 26496610, 33961781]; MBNL1 (BioGRID) [PMID 33961781]; MED24 (IntAct/BioGRID) [PMID 26496610]; MTA2 (BioGRID) [PMID 22863883]; NDUFB4 (IntAct/BioGRID) [PMID 26496610]; NTNG1 (BioGRID) [PMID 33961781]; NTRK1 (BioGRID) [PMID 25921289]; PLEKHA4 (BioGRID) [PMID 31091453]; PMPCB (IntAct/BioGRID) [PMID 26186194, 28514442, 33961781]; POLR2A (BioGRID) [PMID 22863883].
PPP4R1 interacts with POLR2C (BioGRID) [PMID 22863883]; PPP2CA (IntAct/BioGRID) [PMID 26496610, 27880917, 35271311]; PPP2CB (IntAct/BioGRID) [PMID 26186194, 26496610, 27880917, 28514442, 33961781]; PPP2R1A (IntAct/BioGRID) [PMID 26496610, 33961781]; PPP2R1B (IntAct/BioGRID) [PMID 26496610]; PPP4C (IntAct/BioGRID/HPRD) [PMID 10026142, 16085932, 17353931, 18614045, 18715871, 19156129 and 3 more]; RALBP1 (IntAct/BioGRID) [PMID 28514442, 31980649, 33961781]; SASH1 (BioGRID) [PMID 30480076]; SEC61A1 (IntAct/BioGRID) [PMID 26496610]; SF3B2 (BioGRID) [PMID 35831314]; SKIC8 (BioGRID) [PMID 37689310]; SPTAN1 (BioGRID) [PMID 22863883]; SRRT (BioGRID) [PMID 35831314]; SSUH2 (BioGRID) [PMID 33961781]; TLE2 (BioGRID) [PMID 37689310]; TLE3 (BioGRID) [PMID 37689310]; TRAF2 (BioGRID) [PMID 25134449]; TRAF6 (BioGRID) [PMID 25134449]; TRIM25 (BioGRID) [PMID 29117863]; TRIM67 (BioGRID) [PMID 36215168]; TUBA1A (BioGRID) [PMID 34079125]; TUBA4A (BioGRID) [PMID 34079125]; WASF2 (BioGRID) [PMID 35831314]; WDTC1 (BioGRID) [PMID 37689310]; XPO1 (BioGRID) [PMID 26673895].
PPP4R1 interacts with ZRANB1 (BioGRID) [PMID 35944360].
PPP4R1 is in a complex with PPP4C (IntAct) [PMID 14681455].